Organism: Caenorhabditis elegans
Source: WormBase phenotype annotations

Genes whose perturbation gives this phenotype (2):
- mom-5 (Protein mom-5): (allele) WBPaper00040200
- mom-2 (Protein mom-2): (allele) WBPaper00040200

Phenotype: astral microtubule asymmetry defective
There is significantly less difference between the number of astral microtubles or other component(s) of the spindle microtuble organizing center at the anterior versus posterior poles of the spindle, than observed in control animals.
Identifier: WBPhenotype:0002068
Parent terms: is a spindle aster variant
